Organism: Schizosaccharomyces pombe
Source: PomBase single-locus phenotype annotations

Genes whose perturbation gives this phenotype (42):
- mrc1 (claspin): mrc1delta (deletion, cell viability assay) PMID:34984977
- lcf1 (long-chain-fatty-acid-CoA ligase Lcf1): lcf1delta (deletion, cell viability assay) PMID:34984977
- wee1 (protein kinase Wee1): wee1delta (deletion, cell growth assay) PMID:34984977
- atg2 (autophagy-associated protein Atg2): atg2delta (deletion, cell viability assay) PMID:34984977
- pka1 (cAMP-dependent protein kinase catalytic subunit Pka1): pka1delta (deletion, cell viability assay) PMID:34984977
- SPOM_SPAC227.17C (uncharacterized protein): rea1delta (deletion, cell viability assay) PMID:34984977
- SPOM_SPAP27G11.12 (uncharacterized protein): hid3delta (deletion, cell viability assay) PMID:34984977
- elp1 (elongator subunit Iki3): elp1delta (deletion, cell viability assay) PMID:34984977
- SPOM_SPAC1071.09C (putative DNAJC9 family protein): djc9delta (deletion, cell viability assay) PMID:34984977
- elp3 (elongator complex histone acetyltransferase subunit Elp3): elp3delta (deletion, cell viability assay) PMID:34984977
- int6 (translation initiation factor): int6delta (deletion, cell viability assay) PMID:34984977
- par1 (serine/threonine protein phosphatase PP2A regulatory subunit B-56 Par1): par1delta (deletion, cell viability assay) PMID:34984977
- gpd2 (glycerol-3-phosphate dehydrogenase Gpd2): gpd2delta (deletion, cell viability assay) PMID:34984977
- tor1 (TORC2 serine/threonine protein kinase Tor1): tor1delta (deletion, cell viability assay) PMID:34984977
- set9 (histone lysine H4-K20 methyltransferase Set9): set9delta (deletion, cell viability assay) PMID:34984977
- wis1 (mitogen-activated protein kinase kinase Wis1): wis1delta (deletion, cell viability assay) PMID:34984977
- SPOM_SPAC23D3.03C (GTPase-activating protein): SPAC23D3.03cdelta (deletion, cell viability assay) PMID:34984977
- bot1 (mitochondrial ribosomal protein subunit S45): bot1delta (deletion, cell viability assay) PMID:34984977
- php5 (CCAAT-binding factor complex histone fold subunit Php5): php5delta (deletion, cell viability assay) PMID:34984977
- pef1 (cyclin-dependent protein kinase Pho85/PhoA-like Pef1): pef1delta (deletion, cell viability assay) PMID:34984977
- dbl2 (DNA recombination protein Dbl2): dbl2delta (deletion, cell viability assay) PMID:34984977
- gpd1 (glycerol-3-phosphate dehydrogenase Gpd1): gpd1delta (deletion, cell viability assay) PMID:34984977
- SPOM_SPCC736.13 (dehydrogenase): SPCC736.13delta (deletion, cell viability assay) PMID:34984977
- adh1 (alcohol dehydrogenase Adh1): adh1delta (deletion, cell viability assay) PMID:34984977
- SPOM_SPBP8B7.31 (acid phosphatase): SPBP8B7.31delta (deletion, cell viability assay) PMID:34984977
- rps1502 (40S ribosomal protein uS19): rps1502delta (deletion, cell viability assay) PMID:34984977
- moe1 (translation initiation factor eIF3d): moe1delta (deletion, cell viability assay) PMID:34984977
- erm1 (metallopeptidase 1): erm1delta (deletion, cell viability assay) PMID:34984977
- tif308 (translation initiation factor eIF3h (p40)): tif308delta (deletion, cell viability assay) PMID:34984977
- rpl3202 (60S ribosomal protein eL32): rpl3202delta (deletion, cell viability assay) PMID:34984977
- aut12 (autophagy associated protein Aut12): mon1delta (deletion, cell viability assay) PMID:34984977
- mrpl1 (mitochondrial 54S ribosomal protein uL1m): mrpl1delta (deletion, cell viability assay) PMID:34984977
- SPOM_SPNCRNA.1361 (ncRNA): SPNCRNA.1361+ (wild_type, Overexpression, cell growth assay) PMID:34984977
- SPOM_SPNCRNA.989 (ncRNA): SPNCRNA.989delta (deletion, cell viability assay) PMID:34984977
- tif310 (translation initiation factor eIF3j (p35)): tif310delta (deletion, cell viability assay) PMID:34984977
- kgd1 (alpha-ketoglutarate dehydrogenase): kgd1delta (deletion, cell viability assay) PMID:34984977
- SPOM_SPAC27E2.03C (Obg-like ATPase): ola1delta (deletion, cell viability assay) PMID:34984977
- SPOM_SPAC1705.02 (uncharacterized protein): SPAC1705.02delta (deletion, cell viability assay) PMID:34984977
- dri1 (RNA-binding protein involved in heterochromatin assembly Dri1): dri1delta (deletion, cell viability assay) PMID:34984977
- pfl8 (glycoprotein): pfl8delta (deletion, cell viability assay) PMID:34984977
- SPOM_SPNCRNA.781 (ncRNA): SPNCRNA.781+ (wild_type, Overexpression, cell growth assay) PMID:34984977
- elp6 (elongator complex subunit Elp6): elp6delta (deletion, cell viability assay) PMID:34984977

Phenotype: resistance to sorbitol
An increased chemical resistance phenotype observed in the vegetative growth phase of the life cycle in which cells grow in the presence of a higher concentration of sorbitol than normal.
Identifier: FYPO:0009042
Synonyms: resistance to sorbitol during vegetative growth; resistant to sorbitol
Parent terms: is a increased resistance to chemical during vegetative growth
